# dihydrolipoyllysine-residue succinyltransferase activity

Organism: Sus scrofa
Source: Gene Ontology annotations
Aspect: molecular function
Evidence codes: IBA biological aspect of ancestor; IDA direct assay; IEA electronic annotation

Catalysis of the reaction: N(6)-[(R)-dihydrolipoyl]-L-lysyl-[2-oxoglutarate dehydrogenase complex component E2] + succinyl-CoA = N(6)-[(R)-S(8)-succinyldihydrolipoyl]-L-lysyl-[2-oxoglutarate dehydrogenase complex component E2] + CoA.

Genes annotated directly (1):
- DLST (dihydrolipoamide S-succinyltransferase): enables, IDA PMID:10806400; IEA; IBA

Identifier: GO:0004149
Synonyms: dihydrolipoamide S-succinyltransferase activity
Parent terms: is a S-succinyltransferase activity; is a catalytic activity, acting on a protein
